Organism: Homo sapiens
Source: ChEA3 tissue library, cervix
Content: genes co-expressed with the factor in samples of this tissue

Co-expressed genes (300):
RP11-74M13.4, COL9A1, OTUD6A, CPAMD8, FSD1, SUN3, LRRC37A5P, RP11-648O15.1, GP2, TLR7, CLCN3P1, FREM2, EXD1, AL354828.2, GDF5-AS1, PDE1B, DMGDH, ZNF432, KNG1, TUBA5P, RP3-499B10.3, RP11-229P13.2, PMCHL2, BCORP1, CNTNAP2,
RP11-231P20.6, RP11-153M7.3, AIRIM, SNX29P2, EPHA10, RP11-457M11.6, RPS11P6, RP11-302B13.1, COL28A1, RSPH3, CH17-125A10.1, NOTO, KRT18P51, FAM197Y2, CYCSP35, OR7E21P, SNX18P14, MYH13, AC068044.1, MCHR2, KRT8P24, ZIC4, LRRTM4, RBMXP2, PRORY,
RAC1P4, KRTAP5-4, MYH4, AC126365.1, CCDC60, PPIAP13, RP1-140J1.4, AC098614.2, SPTSSB, USP9Y, HNRNPA1P43, RP11-417N10.5, ATP12A, HNRNPABP1, SLC39A5, SRP72P2, RP11-262D11.2, SNX18P12, SKA2P1, CTD-2349B8.1, HAVCR1, UGT2A1, SUCLG2P4, ARL5C, ABCC13,
LGALS14, NOXO1, HERC2P5, IFT22, NBEAP1, RASL10A, INSL3, NSG1, WFDC11, ZFP2, TAF8, LRMDA, AC138517.6, HERC2P8, CTB-50L17.14, LRRC43, GLYATL2, KANK3, RP11-805F19.4, SULT2A1, TTLL10, ZNF677, NOS2P3, RGS11, GFRA1,
XXBAC-BCX105G6.12, DYNC2LI1, AC145141.1, LAMB4, PADI4, TEKT3, GOLGA2P9, CCDC144NL, EEF1A1P5, DSCAM, P2RX2, RP11-542C16.2, RAMP3, NPAP1P2, UGT1A1, PPP1R14BP2, GUSBP5, RPL12P42, NRL, RP11-553P9.1, RAB36, VSIG1, IQCN, ZNF99, CRCP,
WDR93, DMC1, TMC1, BHMT, AC027612.3, AC004076.7, NRROS, RP11-756P10.3, PPM1D, SLC30A8, TRUB2, SLC19A3, PCP4, NLGN4Y, RELN, KRT8P11, CTB-134H23.3, ZNF439, MAGEB10, AC092933.4, GFRAL, ZNF829, ZDHHC8BP, BDKRB1, CFAP299,
GPR4, KCNMB2, RNF223, RP11-58E21.1, NPM1P27, MTFMT, ZNF726, CLN8, CTC-429P9.4, LLNLF-173C4.1, TSPAN19, KCNA7, POLN, KRT8P18, GNRHR2, BCAS1, RP4-673D20.3, GRAMD4P3, DNM1P46, ZNF716, AS3MT, OLA1P2, TBXA2R, BCAS3, ZNF101,
FAM180A, PDE6A, SLC36A2, ZNF461, ILDR1, CYP2B6, PLEKHB1, CELP, CEP112, BCAS4, CHRNA3, AC074019.2, SMIM22, FHIT, RP11-2I17.1, OPA3, DZANK1, AC136289.1, PANO1, MPIG6B, TFF1, TMEM86A, C2, POU5F1B, ZNF83,
CCL16, PRSS40A, GABPB2, STARD10, CLUL1, PLPPR3, ATP1A4, ZNF250, PLA2G4D, AK7, SSTR2, ZSWIM7, FANCD2OS, LMX1B, SHANK2, C6orf141, SEPTIN14, PNLIPP1, AC007040.11, ILKAP, PTPN7, RABEPK, NAP1L1P1, C12orf43, AC009967.3,
ZNF487, C1orf50, DCC, GNGT1, ZDHHC15, CDC5L, PCDHGA8, NIBAN3, HMGB1P39, BEST3, RP11-849H4.2, HTN1, PCDHA9, IL17RE, PCDHB16, ZNF875, PLEKHM1P1, MBD5, NEURL3, SYT5, CCDC24, ZIM3, GSTT4, AC006486.9, KCNJ6,
COX18, DTNA, TRIM69, C12orf60, CA5A, MTND1P10, TBC1D27P, FBXO40, PRND, C4orf36, TMEM80, POLR2J4, RPL21P122, AMD1P4, SLFN12L, TMEM67, ZNF552, SLC14A1, CRB3, SHH, GREB1, WDR17, LCN12, LYRM4, C10orf67,
TRAPPC4, CIART, RP4-701O16.5, LY6G5C, FNBP1P1, AC000089.3, IDI2, SLC67A2, FBXL18, TMEM266, RPH3A, PCDH11X, RP5-1000K24.2, DEPDC4, ZNF20, HOXC5, TCF23, EIF1AY, DDX50P1, LMOD3, FTH1P2, HMGN2P3, KCNK3, CTC-559E9.6, SEC14L6

Transcription factor: ZNF114 (zinc finger protein 114)
